Transcription factor: CEBPG (CCAAT enhancer binding protein gamma)
Species: Homo sapiens
Database: TransmiR v3, ChIP-seq

Level 1: binding at a predicted promoter (196):
hsa-mir-101-1, hsa-mir-101-2, hsa-mir-10395, hsa-mir-10396b, hsa-mir-10399, hsa-mir-10401, hsa-mir-107, hsa-mir-11401, hsa-mir-1185-1, hsa-mir-1185-2, hsa-mir-1200, hsa-mir-12119, hsa-mir-12136, hsa-mir-1243, hsa-mir-1249, hsa-mir-1255a, hsa-mir-1256, hsa-mir-1260b, hsa-mir-1284, hsa-mir-1285-2, hsa-mir-1302-5, hsa-mir-1303, hsa-mir-1304, hsa-mir-140, hsa-mir-141,
hsa-mir-146a, hsa-mir-146b, hsa-mir-153-2, hsa-mir-15a, hsa-mir-16-1, hsa-mir-200c, hsa-mir-223, hsa-mir-26a-1, hsa-mir-29a, hsa-mir-29b-1, hsa-mir-3118-1, hsa-mir-3122, hsa-mir-3133, hsa-mir-3142, hsa-mir-3143, hsa-mir-3145, hsa-mir-3148, hsa-mir-3150b, hsa-mir-3156-1, hsa-mir-3175, hsa-mir-3179-1, hsa-mir-3179-4, hsa-mir-3184, hsa-mir-3190, hsa-mir-32,
hsa-mir-33b, hsa-mir-3605, hsa-mir-3610, hsa-mir-3613, hsa-mir-3614, hsa-mir-3648-1, hsa-mir-3649, hsa-mir-3664, hsa-mir-3671, hsa-mir-371b, hsa-mir-381, hsa-mir-3925, hsa-mir-3926-1, hsa-mir-3928, hsa-mir-3929, hsa-mir-4258, hsa-mir-4260, hsa-mir-4285, hsa-mir-4308, hsa-mir-4312, hsa-mir-4420, hsa-mir-4427, hsa-mir-4435-2, hsa-mir-4437, hsa-mir-4444-1,
hsa-mir-4468, hsa-mir-4472-2, hsa-mir-4479, hsa-mir-4503, hsa-mir-4516, hsa-mir-4521, hsa-mir-4530, hsa-mir-4633, hsa-mir-4653, hsa-mir-4659b, hsa-mir-4660, hsa-mir-4665, hsa-mir-4666a, hsa-mir-4672, hsa-mir-4678, hsa-mir-4688, hsa-mir-4690, hsa-mir-4706, hsa-mir-4718, hsa-mir-4729, hsa-mir-4737, hsa-mir-4746, hsa-mir-4750, hsa-mir-4751, hsa-mir-4757,
hsa-mir-4758, hsa-mir-4761, hsa-mir-4767, hsa-mir-4772, hsa-mir-4793, hsa-mir-4802, hsa-mir-487b, hsa-mir-491, hsa-mir-5010, hsa-mir-5087, hsa-mir-5093, hsa-mir-5187, hsa-mir-539, hsa-mir-544a, hsa-mir-544b, hsa-mir-548ae-1, hsa-mir-548ar, hsa-mir-548at, hsa-mir-548h-2, hsa-mir-548j, hsa-mir-548s, hsa-mir-548v, hsa-mir-549a, hsa-mir-554, hsa-mir-5589,
hsa-mir-562, hsa-mir-5688, hsa-mir-5689, hsa-mir-5696, hsa-mir-5698, hsa-mir-5702, hsa-mir-5707, hsa-mir-589, hsa-mir-595, hsa-mir-597, hsa-mir-601, hsa-mir-606, hsa-mir-6076, hsa-mir-6077, hsa-mir-6088, hsa-mir-613, hsa-mir-6132, hsa-mir-621, hsa-mir-635, hsa-mir-640, hsa-mir-641, hsa-mir-649, hsa-mir-650, hsa-mir-6508, hsa-mir-6513,
hsa-mir-655, hsa-mir-661, hsa-mir-664a, hsa-mir-6715b, hsa-mir-6716, hsa-mir-6724-1, hsa-mir-6724-2, hsa-mir-6724-3, hsa-mir-6724-4, hsa-mir-6731, hsa-mir-6738, hsa-mir-6744, hsa-mir-6745, hsa-mir-6759, hsa-mir-6772, hsa-mir-6775, hsa-mir-6776, hsa-mir-6777, hsa-mir-6784, hsa-mir-6787, hsa-mir-6796, hsa-mir-6832, hsa-mir-6843, hsa-mir-6847, hsa-mir-6853,
hsa-mir-6859-1, hsa-mir-6859-2, hsa-mir-6867, hsa-mir-7-3, hsa-mir-7150, hsa-mir-7157, hsa-mir-7161, hsa-mir-759, hsa-mir-760, hsa-mir-765, hsa-mir-7973-1, hsa-mir-7973-2, hsa-mir-8066, hsa-mir-8075, hsa-mir-8082, hsa-mir-8084, hsa-mir-8085, hsa-mir-885, hsa-mir-889, hsa-mir-922, hsa-mir-9898

Level 2: binding at a promoter supported by high-throughput data (67):
hsa-mir-1236, hsa-mir-1306, hsa-mir-130b, hsa-mir-148b, hsa-mir-1539, hsa-mir-1908, hsa-mir-194-1, hsa-mir-21, hsa-mir-215, hsa-mir-2467, hsa-mir-301b, hsa-mir-3128, hsa-mir-3140, hsa-mir-3146, hsa-mir-3157, hsa-mir-3198-2, hsa-mir-33a, hsa-mir-3611, hsa-mir-3618, hsa-mir-3651, hsa-mir-3662, hsa-mir-3677, hsa-mir-378j, hsa-mir-423, hsa-mir-4428,
hsa-mir-4440, hsa-mir-4441, hsa-mir-4451, hsa-mir-4453, hsa-mir-4459, hsa-mir-4485, hsa-mir-4512, hsa-mir-4518, hsa-mir-4646, hsa-mir-4727, hsa-mir-4748, hsa-mir-4773-1, hsa-mir-5088, hsa-mir-548al, hsa-mir-5591, hsa-mir-581, hsa-mir-612, hsa-mir-616, hsa-mir-630, hsa-mir-638, hsa-mir-643, hsa-mir-6516, hsa-mir-664b, hsa-mir-6726, hsa-mir-6735,
hsa-mir-6741, hsa-mir-6758, hsa-mir-6761, hsa-mir-6766, hsa-mir-6783, hsa-mir-6791, hsa-mir-6793, hsa-mir-6798, hsa-mir-6802, hsa-mir-6803, hsa-mir-6804, hsa-mir-6846, hsa-mir-6883, hsa-mir-7111, hsa-mir-761, hsa-mir-940, hsa-mir-95
